Organism: Mus musculus
Source: MSigDB 2026.2.Mm, Mammalian Phenotype Ontology

Members (9):
Aldh1a3, Arhgap29, Cdkn1a, Dspp, Ibsp, Krt13, Sfn, Tbx1, Tbx22

Gene set: MP_ABNORMAL_ORAL_EPITHELIUM_MORPHOLOGY
any structural anomaly of the stratified squamous epithelium that forms part of the oral mucosa and lines the inner aspect of the oral cavity; depending on the mouth region, the epithelium may be non-keratinized or keratinized; non-keratinized squamous epithelium covers the soft palate, inner lips, inner cheeks, and the floor of the mouth, and ventral surface of the tongue; keratinized squamous epithelium is present in the attached gingiva and hard palate as well as areas of the dorsal surface of the tongue
Exact source: MP:0030179
